Organism: Homo sapiens
Source: DISEASES (Jensen lab), knowledge channel; confidence from 1 to 5

Genes annotated directly (2):
- RSPO4 (R-spondin 4): confidence 5, MedlinePlus
- FZD6 (frizzled class receptor 6): confidence 5, MedlinePlus

Term: ICD10:L60
